Organism: Sus scrofa
Source: Gene Ontology annotations
Aspect: biological process
Evidence codes: IEA electronic annotation

Genes annotated directly (1):
- APPBP2 (amyloid beta precursor protein binding protein 2): involved in, IEA

GO term: negative regulation of beige fat cell differentiation
Any process that stops, prevents or reduces the frequency, rate or extent of beige fat cell differentiation.
Identifier: GO:0160276
Parent terms: is a negative regulation of fat cell differentiation
Regulates: negatively regulates beige fat cell differentiation
